Organism: Homo sapiens
Source: Harmonizome dataset GeneSigDB Published Gene Signatures
Set type: PubMedID
Association: gene-PubMedID associations by PubMedID of publication reporting gene signature
Measurement: association by data aggregation

Genes (99):
- AKAP1 (A-kinase anchoring protein 1)
- AMD1 (adenosylmethionine decarboxylase 1)
- APBB3 (amyloid beta precursor protein binding family B member 3)
- AURKA (aurora kinase A)
- BAX (BCL2 associated X, apoptosis regulator)
- C1QBP (complement C1q binding protein)
- CAMK1 (calcium/calmodulin dependent protein kinase I)
- CCN2 (cellular communication network factor 2)
- CCNA2 (cyclin A2)
- CCNB1 (cyclin B1)
- CCNG1 (cyclin G1)
- CD4 (CD4 molecule)
- CD55 (CD55 molecule (Cromer blood group))
- CDC20 (cell division cycle 20)
- CDC25B (cell division cycle 25B)
- CDC6 (cell division cycle 6)
- CDK10 (cyclin dependent kinase 10)
- CDKN1A (cyclin dependent kinase inhibitor 1A)
- CDKN3 (cyclin dependent kinase inhibitor 3)
- CEBPD (CCAAT enhancer binding protein delta)
- CEBPG (CCAAT enhancer binding protein gamma)
- CKS2 (CDC28 protein kinase regulatory subunit 2)
- CLCN6 (Cl-/H+ antiporter 6)
- CSF1 (colony stimulating factor 1)
- CSTF3 (cleavage stimulation factor subunit 3)
- CTSD (cathepsin D)
- CXCL9 (C-X-C motif chemokine ligand 9)
- DDX21 (DExD-box helicase 21)
- EBI3 (Epstein-Barr virus induced 3)
- EFEMP1 (EGF-like fibulin extracellular matrix protein 1)
- FAS (Fas cell surface death receptor)
- FEN1 (flap structure-specific endonuclease 1)
- FGFR2 (fibroblast growth factor receptor 2)
- FGR (FGR proto-oncogene, Src family tyrosine kinase)
- GADD45A (growth arrest and DNA damage inducible alpha)
- GCH1 (GTP cyclohydrolase 1)
- GFM2 (GTP dependent ribosome recycling factor mitochondrial GFM2)
- GNL3 (G protein nucleolar 3)
- GPX1 (glutathione peroxidase 1)
- GSTT1 (glutathione S-transferase theta 1)
- GUK1 (guanylate kinase 1)
- IL1R1 (interleukin 1 receptor type 1)
- IL6ST (interleukin 6 cytokine family signal transducer)
- INSIG1 (insulin induced gene 1)
- IRF1 (interferon regulatory factor 1)
- ITGA2 (integrin subunit alpha 2)
- ITPR2 (inositol 1,4,5-trisphosphate receptor type 2)
- KIT (KIT proto-oncogene, receptor tyrosine kinase)
- KNG1 (kininogen 1)
- KPNA2 (karyopherin subunit alpha 2)
- LAMB1 (laminin subunit beta 1)
- LBR (lamin B receptor)
- LIF (LIF interleukin 6 family cytokine)
- LINGO1 (leucine rich repeat and Ig domain containing 1)
- LMNB2 (lamin B2)
- LRP8 (LDL receptor related protein 8)
- LRPAP1 (LDL receptor related protein associated protein 1)
- MAD2L1 (mitotic arrest deficient 2 like 1)
- MAP2K6 (mitogen-activated protein kinase kinase 6)
- MAP3K8 (mitogen-activated protein kinase kinase kinase 8)
- MCM2 (minichromosome maintenance complex component 2)
- MCM3 (minichromosome maintenance complex component 3)
- MCM4 (minichromosome maintenance complex component 4)
- MCM7 (minichromosome maintenance complex component 7)
- MDM2 (MDM2 proto-oncogene)
- MGST1 (microsomal glutathione S-transferase 1)
- MLF2 (myeloid leukemia factor 2)
- MYC (MYC proto-oncogene, bHLH transcription factor)
- NEK2 (NIMA related kinase 2)
- ODC1 (ornithine decarboxylase 1)
- PCNA (proliferating cell nuclear antigen)
- PLK3 (polo like kinase 3)
- POLE (DNA polymerase epsilon, catalytic subunit)
- PPEF1 (protein phosphatase with EF-hand domain 1)
- PPP3CC (protein phosphatase 3 catalytic subunit gamma)
- PRKCB (protein kinase C beta)
- PTH (parathyroid hormone)
- PTP4A1 (protein tyrosine phosphatase 4A1)
- RAB33A (RAB33A, member RAS oncogene family)
- RAB3A (RAB3A, member RAS oncogene family)
- RFC3 (replication factor C subunit 3)
- RFC4 (replication factor C subunit 4)
- RPGR (retinitis pigmentosa GTPase regulator)
- RPL27A (ribosomal protein L27a)
- RPS19 (ribosomal protein S19)
- RPS6KA1 (ribosomal protein S6 kinase A1)
- SERPINA7 (serpin family A member 7)
- SIGMAR1 (sigma receptor chaperone 1)
- SPAG9 (sperm associated antigen 9)
- SRSF7 (serine and arginine rich splicing factor 7)
- SYNE1 (spectrin repeat containing nuclear envelope protein 1)
- TANK (TRAF family member associated NFKB activator)
- TAP1 (transporter 1, ATP binding cassette subfamily B member)
- TCL1A (TCL1 family AKT coactivator A)
- TFF3 (trefoil factor 3)
- TNFRSF10B (TNF receptor superfamily member 10b)
- TNFSF4 (TNF superfamily member 4)
- TRAF2 (TNF receptor associated factor 2)
- UNG (uracil DNA glycosylase)

Gene list: 16547157-Table1
Study: PMID:16547157
Link: http://genesigdb.org/genesigdb/signaturedetail.jsp?signatureId=16547157-Table1
